Kinase: AKT1 (AKT serine/threonine kinase 1)
Organism: Homo sapiens
Source: KEA3, PhosphoSitePlus 2021 library
Content: substrates from PhosphoSitePlus

Substrates (234):
ACAP1 ACIN1 ACLY ADAR ADARB1 ADRB2 AGAP2 AKT1 AKT1S1 ALYREF AR ARFIP2 ARHGAP19 ARHGAP22 ATG4B ATXN1 BABAM1 BAD BCL10 BCL2L11 BCL3 BECN1 BMI1 BRAF BRCA1
BTK CABLES1 CARD11 CARHSP1 CASP9 CBX3 CBY1 CCDC88A CCNF CCT2 CDCA7 CDK2 CDKN1A CDKN1B CDKN1C CELF1 CFLAR CHEK1 CHUK CLK2 COPS6 CREBBP CSNK2A1 CTNNB1 CYTH2
DEPDC5 DIABLO DLC1 DNM1L DNMT1 DOCK6 EDC3 EGFR EMSY EP300 EPHA2 ESR1 EYA1 EZH2 FAF1 FANCA FBXO31 FBXW7 FLII FLNA FLNC FOXA2 FOXG1 FOXO1 FOXO3
FOXO4 GAB2 GATA1 GATA2 GJA1 GSK3A GSK3B H2BC11 H2BC18 H2BC3 H3C1 H3C13 HES5 HJURP HK2 HMOX1 HNRNPA1 HSF1 HSPA1B HSPB1 HTRA2 HTT ILF3 INVS IRAK1
IRS1 ITCH ITGB3 IWS1 KAT6A KCNH2 KDM5A KHSRP KMT2D KRT19 KRT8 LARP6 LMNA LONP1 LTB4R2 MAP2K4 MAP3K11 MAP3K5 MAP3K8 MAPKAP1 MASTL MAZ MDM2 MDM4 METTL1
MITF MST1R MTOR MVD MXD1 NCF1 NCOR1 NDRG2 NF2 NHEJ1 NHERF1 NIBAN1 NOS3 NPM1 NQO1 NR3C1 NR4A1 NSD2 NUAK1 NUCLEOLIN PACS2 PALLD PCK1 PDCD4 PDK1
PEA15 PFKFB2 PFKFB3 PHB1 PHB2 PHF20 PIK3R6 PIKFYVE PIP5K1C PKM PLCG1 PLD2 PPAT PPP1CA PRKAA1 PTK2 PTPN1 PYGO2 RAC1 RALGAPA2 RANBP3 RARA RARG RBM8A RGCC
RICTOR RNF11 RPL13 RPL7A RPS3 RPS3A RPS6 RUNX2 S1PR1 SCYL1 SH3RF1 SIRT6 SKI SLC7A11 SLC9A1 SMAD3 SP1 SRPK2 SRSF3 SSB SSH1 STK3 STK4 SYTL1 TAL1
TARBP2 TBC1D1 TBC1D4 TBC1D7 TENT2 TERF1 TERT TFEB TIAM1 TIFA TKT TMIGD2 TOPBP1 TP53RK TSC2 TTC3 TWIST1 UBE2S USP14 USP4 VCP VDAC2 VIM WEE1 WNK1
WT1 XIAP YAP1 YBX1 YWHAZ ZFP36L1 ZNF322 ZRANB1 ZYX
